# GO0035372 protein localization to microtubule

Organism: Homo sapiens
Source: miEAA, miRWalk GO mature

microRNAs (26):
- hsa-miR-122-5p
- hsa-miR-744-5p
- hsa-miR-27b-3p
- hsa-miR-93-3p
- hsa-miR-10b-5p
- hsa-miR-425-5p
- hsa-miR-101-3p
- hsa-let-7b-5p
- hsa-miR-185-5p
- hsa-miR-196b-5p
- hsa-miR-98-5p
- hsa-miR-615-3p
- hsa-miR-877-5p
- hsa-miR-320a-3p
- hsa-let-7e-5p
- hsa-miR-10a-5p
- hsa-miR-7-5p
- hsa-miR-378a-3p
- hsa-miR-26a-5p
- hsa-miR-328-3p
- hsa-miR-23b-3p
- hsa-miR-877-3p
- hsa-miR-18a-5p
- hsa-miR-1-3p
- hsa-miR-92a-3p
- hsa-miR-155-5p
